Gene group: Ubiquitin conjugating enzymes E2 (UBE2)
Species: Homo sapiens
Database: HGNC gene groups
Description: Ubiquitin-conjugating enzymes, also known as E2 enzymes and more rarely as ubiquitin-carrier enzymes, perform the second step in the ubiquitination reaction that targets a protein for degradation via the proteasome.The ubiquitination process covalently attaches ubiquitin, a short protein of 76 amino acids, to a lysine residue on the target protein. References: PMID:19940261.
Identifier: HGNC group 102

Members (43):
AKTIP, BIRC6, CDC34, UBE2A, UBE2B, UBE2C, UBE2D1, UBE2D2, UBE2D3, UBE2D4, UBE2E1, UBE2E2, UBE2E3, UBE2E4P, UBE2F, UBE2G1, UBE2G2, UBE2H, UBE2I, UBE2J1, UBE2J2, UBE2K, UBE2L1, UBE2L2, UBE2L3,
UBE2L4, UBE2L5, UBE2L6, UBE2M, UBE2N, UBE2NL, UBE2O, UBE2Q1, UBE2Q2, UBE2QL1, UBE2R2, UBE2S, UBE2T, UBE2U, UBE2V1, UBE2V2, UBE2W, UBE2Z
